Organism: Mus musculus
Source: Mouse Genome Informatics, Mammalian Phenotype annotations of single-gene genotypes

Genes whose perturbation gives this phenotype (61):
- Abca1 (ATP-binding cassette, sub-family A member 1): Abca1<tm1Jdm>/Abca1<tm1Jdm> PMID:10878804
- Akt1 (Akt serine/threonine kinase 1): Akt1<tm1Hem>/Akt1<tm1Hem> PMID:12783884
- Ankmy2 (ankyrin repeat and MYND domain containing 2): Ankmy2<em1(IMPC)Bay>/Ankmy2<+>
- Arnt (aryl hydrocarbon receptor nuclear translocator): Arnt<tm1Mcs>/Arnt<tm1Mcs> PMID:11124810
- Ascl2 (achaete-scute family bHLH transcription factor 2): Ascl2<tm1Alj>/Ascl2<tm1Alj> PMID:8090202
- Ccdc8 (coiled-coil domain containing 8): Ccdc8<tm1.2Yxi>/Ccdc8<tm1.2Yxi> PMID:31343991
- Ccnf (cyclin F): Ccnf<tm1.1Sje>/Ccnf<tm1.1Sje> PMID:14993286
- Colgalt1 (collagen beta(1-O)galactosyltransferase 1): Colgalt1<tm1.1Gpt>/Colgalt1<tm1.1Gpt> PMID:31759980
- Cox7c (cytochrome c oxidase subunit 7C): Cox7c<tm1b(KOMP)Mbp>/Cox7c<tm1b(KOMP)Mbp>
- Csde1 (cold shock domain containing E1, RNA binding): Csde1<tm1Fda>/Csde1<tm1Fda> PMID:28386023
- Csf2 (colony stimulating factor 2 (granulocyte-macrophage)): Csf2<tm1Ard>/Csf2<tm1Ard> PMID:9915988
- Ctbp2 (C-terminal binding protein 2): Ctbp2<Gt(ROSA61)Sor>/Ctbp2<Gt(ROSA61)Sor> PMID:12101226
- Cul7 (cullin 7): Cul7<tm1Jdec>/Cul7<tm1Jdec> PMID:12904573
- Dap3 (death associated protein 3): Dap3<Gt(OST147863)Lex>/Dap3<Gt(OST147863)Lex> PMID:17135360
- Dlx3 (distal-less homeobox 3): Dlx3<tm1Mso>/Dlx3<tm1Mso> PMID:9874789
- Elp1 (elongator complex protein 1): Elp1<tm1.2Id>/Elp1<tm1.2Id> PMID:22922231; Elp1<tm1.1Id>/Elp1<tm1.2Id> PMID:22922231
- Esx1 (extraembryonic, spermatogenesis, homeobox 1): Esx1<tm1Bhr>/Esx1<tm1Bhr> PMID:9806555; Esx1<tm1Bhr>/Y PMID:9806555; Esx1<tm1Bhr>/Esx1<+> PMID:9806555
- Etv2 (ets variant 2): Etv2<tm1Dlim>/Etv2<tm1Dlim> PMID:18462699
- F2r (coagulation factor II thrombin receptor): F2r<tm1Ajc>/F2r<tm1Ajc> PMID:8632823
- Fgfr2 (fibroblast growth factor receptor 2): Fgfr2<tm1Cxd>/Fgfr2<tm1Cxd> PMID:9435295; Fgfr2<tm1.1Dor>/Fgfr2<tm1.1Dor> PMID:12756187
- Fgg (fibrinogen gamma chain): Fgg<tm1Fjc>/Fgg<tm1Fjc> PMID:11891199
- Gjb2 (gap junction protein, beta 2): Gjb2<tm1Kwi>/Gjb2<tm1Kwi> PMID:9508777
- Gjb5 (gap junction protein, beta 5): Gjb5<tm1Kwi>/Gjb5<tm1Kwi> PMID:17961533
- Hand1 (heart and neural crest derivatives expressed 1): Hand1<tm2.1Jcc>/Hand1<+> PMID:23911935; Hand1<tm2.1Jcc>/Hand1<tm2.1Jcc> PMID:23911935
- Il11ra1 (interleukin 11 receptor subunit alpha 1): Il11ra1<tm1Gos>/Il11ra1<tm1Gos> PMID:9679067; Il11ra1<tm2Gos>/Il11ra1<tm2Gos> PMID:9679067; Il11ra1<tm1Gos>/Il11ra1<tm1Gos> PMID:15499555; 1 more
- Mapk1 (mitogen-activated protein kinase 1): Mapk1<tm1Moga>/Mapk1<tm1Moga> PMID:14622137; Mapk1<tm2Moga>/Mapk1<tm2Moga> PMID:14622137
- Mapk14 (mitogen-activated protein kinase 14): Mapk14<tm1Nbr>/Mapk14<tm1Nbr> PMID:10949032
- Mecr (mitochondrial trans-2-enoyl-CoA reductase): Mecr<tm1.1(fabI)Akast>/Mecr<tm1.1(fabI)Akast> PMID:28369354
- Met (met proto-oncogene, receptor tyrosine kinase): Met<tm1Cbm>/Met<tm1Cbm> PMID:7651534
- Ncoa6 (nuclear receptor coactivator 6): Ncoa6<tm1Jxu>/Ncoa6<tm1Jxu> PMID:12368298
- Npm1 (nucleophosmin 1): Npm1<Gt(VICTR37)704Lex>/Npm1<Gt(VICTR37)704Lex> PMID:16199867
- Pcgf6 (polycomb group ring finger 6): Pcgf6<tm1.2Hko>/Pcgf6<tm1.2Hko> PMID:28304275
- Pdgfra (platelet derived growth factor receptor, alpha polypeptide): Pdgfra<tm10(Pdgfra/tor)Sor>/Pdgfra<tm11(EGFP)Sor> PMID:12748302; Pdgfra<tm11(EGFP)Sor>/Pdgfra<tm11(EGFP)Sor> PMID:12748302
- Pdpk1 (3-phosphoinositide dependent protein kinase 1): Pdpk1<tm1Ejm>/Pdpk1<tm1Ejm> PMID:15116068
- Pkd1 (polycystin 1, transient receptor potential channel interacting): Pkd1<tm1Ggg>/Pkd1<tm1Ggg> PMID:20862291
- Plac1 (placental specific protein 1): Plac1<tm1(KOMP)Vlcg>/Plac1<tm1(KOMP)Vlcg> PMID:22729990; Plac1<tm1(KOMP)Vlcg>/Plac1<+> PMID:22729990
- Plk2 (polo like kinase 2): Plk2<tm1Rle>/Plk2<tm1Rle> PMID:12972611
- Pnpla6 (patatin-like phospholipase domain containing 6): Pnpla6<tm1Mos>/Pnpla6<tm1Mos> PMID:14749382
- Ppard (peroxisome proliferator activator receptor delta): Ppard<tm1Dsvg>/Ppard<tm1Dsvg> PMID:16581799; Ppard<tm1.1Rev>/Ppard<tm1.1Rev> PMID:11756685
- Pparg (peroxisome proliferator activated receptor gamma): Pparg<tm1.1Mtz>/Pparg<tm1.1Mtz> PMID:15070754
- Prdm1 (PR domain containing 1, with ZNF domain): Prdm1<tm2Rob>/Prdm1<tm2Rob> PMID:22987638
- Prl4a1 (prolactin family 4, subfamily a, member 1): Prl4a1<tm1Soar>/Prl4a1<tm1Soar> PMID:15545614
- Prl8a2 (prolactin family 8, subfamily a, member 2): Prl8a2<tm1Soar>/Prl8a2<tm1Soar> PMID:17166917
- Raf1 (Raf1 proto-oncogene, serine/threonine kinase): Raf1<tm1Ulb>/Raf1<tm1Ulb> PMID:11296227
- Rtl1 (retrotransposon Gaglike 1): Rtl1<tm1Fuis>/Rtl1<+> PMID:18176565
- Slc30a9 (solute carrier family 30 (zinc transporter), member 9): Slc30a9<em1(IMPC)Bay>/Slc30a9<+>
- Slk (STE20-like kinase): Slk<Gt(BC0415)Wtsi>/Slk<Gt(BC0415)Wtsi> PMID:24868594
- Socs3 (suppressor of cytokine signaling 3): Socs3<tm1Wsa>/Socs3<tm1Wsa> PMID:11481489
- Spint1 (serine protease inhibitor, Kunitz type 1): Spint1<tm1Hk>/Spint1<tm1Hk> PMID:15964823
- Ss18 (SS18, subunit of BAF chromatin remodeling complex): Ss18<tm1Adg>/Ss18<tm1Adg> PMID:16926188
- Stk11 (serine/threonine kinase 11): Stk11<tm1.2Rdp>/Stk11<tm1.2Rdp> PMID:12226664
- Syde1 (synapse defective 1, Rho GTPase, homolog 1 (C. elegans)): Syde1<tm1.1Hwch>/Syde1<tm1.1Hwch> PMID:27917469
- T (brachyury, T-box transcription factor T): T/T
- Thbd (thrombomodulin): Thbd<tm2Rdr>/Thbd<tm2Rdr> PMID:12579195
- Trip12 (thyroid hormone receptor interactor 12): Trip12<tm1Jyan>/Trip12<tm1Jyan> PMID:22028794
- Ube2l3 (ubiquitin-conjugating enzyme E2L 3): Ube2l3<m1Hrb>/Ube2l3<m1Hrb> PMID:8901595
- Utf1 (undifferentiated embryonic cell transcription factor 1): Utf1<tm1Okud>/Utf1<tm1Okud> PMID:23874519
- Vhl (von Hippel-Lindau tumor suppressor): Vhl<tm1Wml>/Vhl<tm1Wml> PMID:9256442
- Wdr83 (WD repeat domain containing 83): Wdr83<tm1Guwo>/Wdr83<tm1Guwo> PMID:19726548
- Wnt2 (WNT family member 2): Wnt2<tm1Bjw>/Wnt2<tm1Bjw> PMID:8951051
- Wnt7b (WNT family member 7B): Wnt7b<tm1Parr>/Wnt7b<tm1Parr> PMID:11543617

Further genes annotated to more specific terms (94):
Abi1 Akap17b Alg8 Ash1l Cbs Ccdc160 Ccn1 Cdx2 Cep20 Chm Chmp5 Crb2 Dad1 Dbn1 Ddx11 Dlgap5 Dnajb6 Dnmt3l Dph3 Enpp2 Epb41l5 Erf Esrrb Fkbp4 Fn1
Foxf1 Furin Glmn Grb2 Greb1 Gtf2i Gtf2ird1 Hgs Hira Hmx3 Hnrnpu Hus1 Il15 Ints10 Ipmk Ipo9 Itga4 Itgb1 Itgb8 Kat7 Kdm3b Kdr Krit1 l11Jus5 l4Jus28
Ldb1 Lefty2 Lipt2 Mib1 Mirc5 Mpi Mtap Nckap1 Ncoa1 Nr6a1 nt Paxip1 Pgr Pigq Plpp3 Prlr Pten Ptgs2 Ptk2 Rad9a Rps6ka6 Rtel1 Setd2 Slc34a2 Smad1
Smad2 Smad5 Src Sumo2 Supt20 Tbx4 Tcf23 Tenm4 Tgfb1 Tjp1 Tmed2 Tpt1 Ubr5 Usp9x Vcam1 Vps26a Wnt6 Zfp36l1 Zfp568

Phenotype: abnormal placenta development
malformed or incomplete differentiation of the organ of metabolic exchange between the fetus and mother
Identifier: MP:0001712
Synonyms: abnormal placental development
Parent terms: is a abnormal placenta physiology
Child terms with annotated genes: abnormal chorioallantoic fusion (86); abnormal decidualization (18)
